Set: PMC3102668-pone.0019774.s021.xls-LR8 Vs LR7-down Regulation-Human Gene
Species: Homo sapiens
Database: Enrichr library Rummagene signatures
Study: PMC3102668
Set type: gene sets mined from supplementary tables of open-access papers
Resource: https://rummagene.com/

Labelled down (79):
ACACB, ACADL, ACADM, ACADS, ACO2, ACSL4, ACTN2, AKR1B1, ANGPTL4, ASAP1, ATG5, ATP1A2, ATP5F1B, ATP5PO, C1QA, CAT, CAV1, CAV2, COX17, COX7C, CPT1B, CTSB, CTSZ, DDIT4, DLD,
DLST, ECH1, ELOC, ENO3, EP300, EPHX1, FABP3, FMO1, FOXO1, GADD45G, GHR, GLUL, GNAS, GOT1, GOT2, HADHA, HSP90AB1, HSP90AB3P, HSP90B1, HSP90B2P, HYAL2, IDH3A, IDH3B, IRF9, JAK1,
KEAP1, LAMP1, LDHB, LIPE, MYH7, NCOR2, NDUFB6, NDUFS2, NPR1, NTN1, POLR1D, PPP2CA, PSMB4, PSMC1, PSMC5, RELA, RPS20, RPSA, RPSA2, RYR1, SLC2A4, SUCLG1, THOP1, TLN2, TNXA,
TNXB, TPM3, UGP2, VDAC3
